Organism: Homo sapiens
Source: ChEA3 tissue library, pancreas
Content: genes co-expressed with the factor in samples of this tissue

Co-expressed genes (300):
GPR37L1, COG8, VWC2, MMAB, FAM197Y2, RP11-492D6.3, NPAP1P3, FAM227B, TMEM53, CDIPTOSP, GSTZ1, RP11-231P20.2, CATSPER2P1, OR4F13P, OR7E43P, DNAJC17, C16orf82, PRAMEF1, GPR12, AKR7A2, PDCD6IPP2, FAM161B, FANCF, C16orf95, USP29,
NOTO, B3GNT4, RP11-339B9.1, AC009967.3, NR1I3, ZNF835, SNX22, AL360294.1, CPLX3, FAM197Y6, PAGR1, C16orf86, SMIM1, FIMP1, RP1-190J20.2, DIABLO, AL354828.1, RBMY2FP, RPL13P6, XXBAC-BCX105G6.12, RPP25, CFAP107, ABCA17P, POTEM, TAT,
CNPY2, SMUG1, NDUFS5P2, RP11-290O12.1, ZC3H10, HAGH, ISLR2, CTD-2651B20.4, LRTOMT, FAM74A4, SPATA45, NRL, AC093166.3, RP11-16E18.1, AC068044.1, USP9YP3, HDDC3, ZNF771, SCN2B, CHRNE, COQ10A, C10orf143, COQ7, RP11-864I4.1, AC245100.1,
GAPDHP72, IGSF22, PTPRVP, RP11-570G20.1, RP11-692M12.5, ADRA1A, RPL12P13, C2orf69P1, MESP1, FLG2, RP11-1099M24.7, COA8, CRIPTO, RPL12P26, RP11-333A23.2, RPLP1P13, FBXL9P, RP11-401E9.3, NOC2LP1, MED19, SYCE1L, TMEM134, RPL29P28, RPL13P, FGGY,
UROS, RPL21P50, BEST1, RNLS, ATP1B4, CCDC28B, RPL17P49, CTD-2182N23.1, AC105339.1, SCT, RP11-128B16.5, RPL21P132, CTD-2014N11.1, RPL3P13, ASRGL1, KNOP1P4, RP11-793K1.1, RP11-465N4.2, GPR61, RBMX2P3, UNGP1, YIF1A, RPL13AP, KB-1582A10.1, AP000797.2,
RP11-468E2.2, RP11-144G6.13, RP11-151H2.3, RP11-439A17.5, AC136612.1, RP11-254G11.1, DYNLRB2, FRMD8P1, TVP23A, RP11-165H4.2, RPL35AP3, OR7E106P, TRPM1, RP11-429A20.2, RP11-234N17.1, NMRAL1, WASHC2EP, RP11-183G22.1, TVP23BP1, JMJD4, CA6, MSRB2, RPL18AP8, RPL27AP5, NLRP8,
YPEL5P2, SAA3P, SCGB1D2, RP11-360O19.5, RP11-707M1.7, RPUSD2, RPL17P40, GATC, RP1-196A12.1, GSTT4, RP5-1068B5.1, AC012454.4, AC013267.1, TMEM223, VDAC1P4, OR7E23P, ANTKMT, RP11-306I1.1, RP11-5O23.1, AP000797.1, RP11-266L9.1, LINC03042, AC241585.1, RP11-366I13.3, EIF4A1P3,
PPCDC, MS4A13, RP11-310N16.1, RPL34P1, NTPCR, RP11-1042B17.2, POTEG, OR10AE3P, TOMM20L, ASCL2, SNX15, AQP11, FAHD1, OR4N2, OR7E46P, RP11-195C7.2, CPLANE2, OTOA, OR7E111P, PNLIPP1, OR7E47P, CD300LG, BRDT, BNIP3P37, ELOCP31,
FBXW10, FTLP10, BORCS5, C1orf141, P2RX5-TAX1BP3, LGSN, CTD-2086L14.1, VENTXP4, RIIAD1, C2orf80, VMO1, RP1-290I10.2, MTCO1P25, RPL21P116, RP11-730A19.7, AC007389.2, RP11-227H15.7, RPL21P23, RP11-108B14.4, MYL6B, KRTAP5-7, RP11-390M11.1, RP11-368N21.1, RP11-160H12.3, RP11-270L13.1,
GRPEL2P2, HSPE1P10, C12orf43, RP11-597K23.1, SMIM12, SPATA33, RPSAP27, RPL13P2, FRA10AC1, PARD6A, RPS27P25, RP1-303A1.1, RNASEK-C17orf49, RP5-1136G2.1, RPS15AP40, MTND5P23, CTD-2014B16.2, C1orf122, SVBP, RP11-115M14.1, SNHG33, MRPS21P1, RP4-575N6.2, RP11-435I10.4, USP9YP4,
AC005176.2, DLEU1, OR4C1P, VPS72, GPX7, VSIG8, PSTK, ZBTB3, FAAP20, DDX25, RPL23AP16, NUDT7, PRR13P5, UQCC3, RP5-1106E3.1, PEX16, TTC5, MED28P8, BEND5, GS1-388B5.4, HIGD1C, MRLN, RP11-67P15.1, HSPE1P1, RP11-624L12.1,
RP1-140K8.2, TSSC4, SLC22A24, AP000889.2, RP1-144C9.2, RP11-401F2.2, ZSCAN10, ETFBKMT, RPL11P5, RPL17P43, BOLA1, RP11-983G14.3, COX5AP2, RP11-129O7.2, RFESDP1, RP11-266L9.4, EIF4A1P13, RPS12P2, CIR1P3, GTF3AP6, BGLAP, FAM197Y7, TMEM79, RP11-1O7.1, RP11-389O22.5

Transcription factor: ZNF747 (zinc finger protein 747)
